Organism: Homo sapiens
Source: Alliance of Genome Resources disease annotations
Evidence codes: IAGP association of genotype and phenotype

Associated genes (1):
- STX1B (syntaxin 1B): implicated, IAGP

Disease: generalized epilepsy with febrile seizures plus 9
A generalized epilepsy with febrile seizures plus that has material basis in heterozygous mutation in STX1B on chromosome 16p11.2.
Identifier: DOID:0111301
Synonyms: GEFS+9; GEFS+, type 9; GEFSP9; generalised epilepsy with febrile seizures plus 9; generalised epilepsy with febrile seizures plus type 9; generalized epilepsy with febrile seizures plus, type 9
Parent terms: is a generalized epilepsy with febrile seizures plus
